Organism: Caenorhabditis elegans
Source: Gene Ontology annotations
Aspect: biological process
Evidence codes: IBA biological aspect of ancestor

Genes annotated directly (2):
- bas-1 (Aromatic-L-amino-acid decarboxylase): involved in, IBA
- basl-1 (Aromatic-L-amino-acid decarboxylase): involved in, IBA

Further genes annotated to more specific terms (6):
rnt-1, cat-2, cat-1, cat-4, hdl-1, pah-1

GO term: catecholamine metabolic process
The chemical reactions and pathways involving any of a group of physiologically important biogenic amines that possess a catechol (3,4-dihydroxyphenyl) nucleus and are derivatives of 3,4-dihydroxyphenylethylamine.
Identifier: GO:0006584
Synonyms: catecholamine metabolism
Parent terms: is a biogenic amine metabolic process; is a catechol-containing compound metabolic process
Child terms with annotated genes: dopamine metabolic process (7); catecholamine biosynthetic process (5)
